Disease: cognitive disorder
Species: Mus musculus
Database: Alliance of Genome Resources disease annotations
Description: A disease of mental health that affects cognitive functions including memory processing, perception and problem solving.
Identifier: DOID:1561
Synonyms: Clerambault syndrome; cognition disorder; Cognition Disorders; cognitive disease; Delirium, Dementia, Amnestic, Cognitive Disorders; Kandinsky Syndrome
Parent terms: is a disease of mental health
Child terms with annotated genes: X-linked female-restricted neurodegenerative disorder with Parkinsonism and cognitive impairment (1); Huntington's disease-like 2 (1); hereditary spastic paraplegia 75 (1); amnestic disorder (17); Huntington's disease (134); dementia (630); anxiety disorder (86); psychotic disorder (285); mood disorder (249); subacute delirium (33); Cognitive Dysfunction (5)
Further genes annotated only to more specific terms: 975
Evidence codes: IEA electronic annotation; TAS traceable author statement

Associated genes (44):
- Actr3 (ARP3 actin-related protein 3): marker via orthology, IEA based on Actr3 (Rno)
- Adam10 (a disintegrin and metallopeptidase domain 10): marker via orthology, IEA based on Adam10 (Rno)
- Adipoq (adiponectin, C1Q and collagen domain containing): marker via orthology, IEA based on ADIPOQ (Hsa)
- Ager (advanced glycosylation end product-specific receptor): marker via orthology, IEA based on Ager (Rno)
- Apbb2 (amyloid beta precursor protein binding family B member 2): implicated via orthology, IEA based on APBB2 (Hsa)
- Apoc3 (apolipoprotein C-III): implicated via orthology, IEA based on APOC3 (Hsa)
- Apoe (apolipoprotein E): implicated via orthology, IEA based on APOE (Hsa)
- App (amyloid beta precursor protein): implicated via orthology, IEA based on APP (Hsa) | marker via orthology, IEA based on App (Rno)
- Bace1 (beta-site APP cleaving enzyme 1): marker via orthology, IEA based on Bace1 (Rno)
- Bdnf (brain derived neurotrophic factor): marker via orthology, IEA based on Bdnf (Rno) | implicated via orthology, IEA based on BDNF (Hsa)
- Cartpt (CART prepropeptide): marker via orthology, IEA based on Cartpt (Rno)
- Chrna7 (cholinergic receptor, nicotinic, alpha polypeptide 7): implicated via orthology, IEA based on Chrna7 (Rno)
- Comt (catechol-O-methyltransferase): implicated, TAS (Comt<tm1Kara>) PMID:9707588 | implicated via orthology, IEA based on COMT (Hsa)
- Csf3 (colony stimulating factor 3 (granulocyte)): implicated via orthology, IEA based on CSF3 (Hsa)
- Dbn1 (drebrin 1): marker via orthology, IEA based on DBN1 (Hsa), Dbn1 (Rno)
- Dmd (dystrophin, muscular dystrophy): implicated via orthology, IEA based on DMD (Hsa)
- Ephb2 (Eph receptor B2): marker via orthology, IEA based on EPHB2 (Hsa)
- Esr2 (estrogen receptor 2 (beta)): implicated via orthology, IEA based on ESR2 (Hsa)
- Fgf2 (fibroblast growth factor 2): implicated via orthology, IEA based on FGF2 (Hsa)
- Ghrh (growth hormone releasing hormone): implicated via orthology, IEA based on GHRH (Hsa)
- Grin1 (glutamate receptor, ionotropic, NMDA1 (zeta 1)): marker via orthology, IEA based on Grin1 (Rno)
- Grin2a (glutamate receptor, ionotropic, NMDA2A (epsilon 1)): marker via orthology, IEA based on Grin2a (Rno)
- Grin2b (glutamate receptor, ionotropic, NMDA2B (epsilon 2)): marker via orthology, IEA based on Grin2b (Rno)
- Grm5 (glutamate receptor, metabotropic 5): implicated via orthology, IEA based on Grm5 (Rno)
- Gsr (glutathione reductase): marker via orthology, IEA based on GSR (Hsa)
- Hmgb1 (high mobility group box 1): marker via orthology, IEA based on Hmgb1 (Rno)
- Hsp90aa1 (heat shock protein 90, alpha (cytosolic), class A member 1): marker via orthology, IEA based on HSP90AA1 (Hsa)
- Htr7 (5-hydroxytryptamine (serotonin) receptor 7): implicated via orthology, IEA based on Htr7 (Rno)
- Il1b (interleukin 1 beta): implicated via orthology, IEA based on Il1b (Rno)
- Il4 (interleukin 4): marker via orthology, IEA based on Il4 (Rno)
- Irak1 (interleukin-1 receptor-associated kinase 1): marker via orthology, IEA based on Irak1 (Rno)
- Lamp2 (lysosomal-associated membrane protein 2): implicated via orthology, IEA based on Lamp2 (Rno)
- Mapt (microtubule-associated protein tau): implicated via orthology, IEA based on Mapt (Rno)
- Mmp3 (matrix metallopeptidase 3): marker via orthology, IEA based on Mmp3 (Rno)
- Mmp9 (matrix metallopeptidase 9): marker via orthology, IEA based on Mmp9 (Rno)
- Nkain2 (Na+/K+ transporting ATPase interacting 2): implicated via orthology, IEA based on NKAIN2 (Hsa)
- Nr3c1 (nuclear receptor subfamily 3, group C, member 1): marker via orthology, IEA based on Nr3c1 (Rno)
- Ntrk2 (neurotrophic tyrosine kinase, receptor, type 2): implicated via orthology, IEA based on Ntrk2 (Rno)
- Pparg (peroxisome proliferator activated receptor gamma): implicated via orthology, IEA based on PPARG (Hsa)
- Ppp1r9b (protein phosphatase 1, regulatory subunit 9B): marker via orthology, IEA based on Ppp1r9b (Rno)
- Ptger2 (prostaglandin E receptor 2 (subtype EP2)): implicated via orthology, IEA based on Ptger2 (Rno)
- Rela (Rela proto-oncogene, NFKB subunit): marker via orthology, IEA based on Rela (Rno)
- Scn8a (sodium channel, voltage-gated, type VIII, alpha): implicated via orthology, IEA based on SCN8A (Hsa)
- Tardbp (TAR DNA binding protein): marker via orthology, IEA based on TARDBP (Hsa)
